Organism: Homo sapiens
Source: miEAA, miRTarBase mature

microRNAs (1):
- hsa-miR-335-5p

microRNA set: MANBA
